# lagging strand elongation (GO:0006273)

Organism: Homo sapiens
Source: miEAA, GO Annotations indirect mature

microRNAs (8):
- hsa-miR-615-3p
- hsa-miR-6882-3p
- hsa-miR-124-3p
- hsa-miR-26b-5p
- hsa-miR-30a-5p
- hsa-miR-6885-3p
- hsa-miR-149-5p
- hsa-miR-193b-3p
